Organism: Homo sapiens
Source: Harmonizome dataset GeneRIF Biological Term Annotations
Set type: biological term
Association: gene-biological term associations from literature-supported statements describing functions of genes
Measurement: association by literature curation

Genes (189):
NOTCH3, KL, MCAM, ADM, CALR, FCAR, CLEC7A, SDC1, CEBPA, ACKR2, MIR148B, FCRLB, SERPINE1, IL4, CCL25, IFIH1, IFNA1, C3, GCM1, CD86, ST6GAL1, HLA-DRB1, TGM2, LGALS8, TNFSF13B,
C4A, MMP2, CX3CR1, TNF, IL6, IGHMBP2, ABCC3, DLD, B2M, JCHAIN, MIR21, ADD1, FCGR2B, SGK1, XCL1, BPI, HSPG2, EDN1, MR1, NEWENTRY, PDGFD, VEGFA, PLAUR, TRA, IL1RN,
CARD9, SMAD7, TXN, TLR9, ICOS, KPNA4, PDGFB, CD4, SCGB1A1, ACE2, CYBA, PODXL, LGALS1, IGAD1, HLA-A, CERT1, ABHD2, C1GALT1, CX3CL1, IL21, ACTN4, STAT4, PTX3, IGF1, CD80,
TGM1, TNFSF8, MTR, SMAD3, CHGA, IL2RA, NPHS2, TLR2, SIGLEC5, CYLD, NOS2, LCN2, CYP11B2, PLAU, GNB3, CCR5, TNFRSF6B, OPRM1, MYH9, ADD2, VAV3, CXCL1, SFTPD, HP, TRDN,
IL1A, CMA1, CCL2, FLT1, MSH5, C5, TNR, DDR1, CCR9, F2RL1, PIGR, HAVCR1, KITLG, IL5RA, BMP7, FHIT, MEFV, NOS3, TGM3, VWCE, TLR3, LTBP1, FCRL4, COL4A2, GZMB,
MMP9, DMBT1, HNRNPA2B1, CTLA4, IGHA1, CRP, LTBR, MTMR3, STAT1, ITGAM, CCR10, IL33, STAT3, SYK, GCNT3, IL10, CCL28, KPNA1, APOH, IFNG, TNFSF15, SERPINB7, IL1B, ACE, TNFRSF13B,
AGTR1, HLA-DQB1, HLA-DQA1, NFKB1, UMOD, IGIP, GAS6, EPHX2, TP53, CRYGD, SELL, IGF1R, TLR4, CCN2, CFH, RHOA, C1GALT1C1, TNFSF13, IL15, TFRC, HMOX1, MBL2, AGT, ST6GALNAC2, SELE,
AGTR2, MIR223, MIF, TWIST1, TGFB1, IGH, LTA, NES, FCGR3B, IL18, PPARG, COL4A5, DDN, PDE5A

Gene set: iga
